Humoral Immunity in Vitiligo
Homo sapiens, Enrichr library Elsevier Pathway Collection

Set type: genes taking part in a curated pathway
Resource: http://www.transgene.ru/disease-pathways/

Genes (71):
- AICDA (activation induced cytidine deaminase)
- AKT1 (AKT serine/threonine kinase 1)
- BCL10 (BCL10 immune signaling adaptor)
- BLNK (B cell linker)
- BTK (Bruton tyrosine kinase)
- CARD11 (caspase recruitment domain family member 11)
- CCR7 (C-C motif chemokine receptor 7)
- CD19 (CD19 molecule)
- CD22 (CD22 molecule)
- CD40 (CD40 molecule)
- CD40LG (CD40 ligand)
- CD72 (CD72 molecule)
- CD79A (CD79a molecule)
- CD79B (CD79b molecule)
- CREB1 (cAMP responsive element binding protein 1)
- ERBB2 (erb-b2 receptor tyrosine kinase 2)
- FOS (Fos proto-oncogene, AP-1 transcription factor subunit)
- GRB2 (growth factor receptor bound protein 2)
- IKBKB (inhibitor of nuclear factor kappa B kinase subunit beta)
- IL10 (interleukin 10)
- IL10RA (interleukin 10 receptor subunit alpha)
- IL2 (interleukin 2)
- IL2RA (interleukin 2 receptor subunit alpha)
- IL2RB (interleukin 2 receptor subunit beta)
- IL2RG (interleukin 2 receptor subunit gamma)
- IL4 (interleukin 4)
- IL4R (interleukin 4 receptor)
- IL5 (interleukin 5)
- IL5RA (interleukin 5 receptor subunit alpha)
- IL6 (interleukin 6)
- IL6R (interleukin 6 receptor)
- IL6ST (interleukin 6 cytokine family signal transducer)
- ITPR1 (inositol 1,4,5-trisphosphate receptor type 1)
- JAK1 (Janus kinase 1)
- JAK2 (Janus kinase 2)
- JAK3 (Janus kinase 3)
- JUN (Jun proto-oncogene, AP-1 transcription factor subunit)
- LAT (linker for activation of T cells)
- LILRB3 (leukocyte immunoglobulin like receptor B3)
- LYN (LYN proto-oncogene, Src family tyrosine kinase)
- MALT1 (MALT1 paracaspase)
- MAP2K1 (mitogen-activated protein kinase kinase 1)
- MAP2K2 (mitogen-activated protein kinase kinase 2)
- MAP2K3 (mitogen-activated protein kinase kinase 3)
- MAP2K7 (mitogen-activated protein kinase kinase 7)
- MAP3K1 (mitogen-activated protein kinase kinase kinase 1)
- MAP3K14 (mitogen-activated protein kinase kinase kinase 14)
- MAP3K7 (mitogen-activated protein kinase kinase kinase 7)
- MAP3K8 (mitogen-activated protein kinase kinase kinase 8)
- MAPK1 (mitogen-activated protein kinase 1)
- MAPK14 (mitogen-activated protein kinase 14)
- MAPK3 (mitogen-activated protein kinase 3)
- MAPK9 (mitogen-activated protein kinase 9)
- NFATC2 (nuclear factor of activated T cells 2)
- NFKBIA (NFKB inhibitor alpha)
- PAK1 (p21 (RAC1) activated kinase 1)
- PDPK1 (3-phosphoinositide dependent protein kinase 1)
- PIK3AP1 (phosphoinositide-3-kinase adaptor protein 1)
- PLCG2 (phospholipase C gamma 2)
- PRKCB (protein kinase C beta)
- PTPN6 (protein tyrosine phosphatase non-receptor type 6)
- RAC1 (Rac family small GTPase 1)
- RAF1 (Raf-1 proto-oncogene, serine/threonine kinase)
- RASGRP3 (RAS guanyl releasing protein 3)
- SOS1 (SOS Ras/Rac guanine nucleotide exchange factor 1)
- STAT5A (signal transducer and activator of transcription 5A)
- STAT6 (signal transducer and activator of transcription 6)
- SYK (spleen associated tyrosine kinase)
- TRAF6 (TNF receptor associated factor 6)
- TYK2 (tyrosine kinase 2)
- VAV1 (vav guanine nucleotide exchange factor 1)
